Relations of Homo sapiens LILRB1 in curated interaction databases, through Pathway Commons

LILRB1 interacts with B2M (BIND/IntAct/DIP/HPRD) [PMID 12897781, 18632577, 24018270, 27649529]; CSK (IntAct) [PMID 15474475]; EBI3 (IntAct) [PMID 24018270]; H2AX (IntAct) [PMID 16455647]; HLA-A (IntAct/BioGRID/HPRD) [PMID 12853576, 12897781, 24018270, 27649529]; HLA-B (IntAct/BioGRID/HPRD) [PMID 12853576, 24018270, 27649529]; HLA-C (IntAct/BioGRID/HPRD) [PMID 12853576, 24018270]; HLA-F (BioGRID/HPRD) [PMID 11169396]; HLA-G (IntAct/BioGRID/HPRD) [PMID 9933109, 12853576, 16455647, 19583775, 24018270]; INS (IntAct) [PMID 24018270]; KIR2DL1 (IntAct) [PMID 12853576]; KPNA2 (IntAct) [PMID 24018270]; LILRA3 (IntAct/BioGRID) [PMID 26186194, 28514442, 33961781]; PPP1R16A (HPRD) [PMID 16169070]; PTPN6 (IntAct/BioGRID) [PMID 9842885, 18802077].